Organism: Xenopus laevis
Source: Gene Ontology annotations
Aspect: molecular function
Evidence codes: IEA electronic annotation

Genes annotated directly: enables, IEA (4):
- kmt5c.S (lysine (K)-specific methyltransferase 5C S homeolog)
- kmt5b.S (lysine methyltransferase 5B S homeolog)
- kmt5c.L (lysine (K)-specific methyltransferase 5C L homeolog)
- kmt5b.L (lysine methyltransferase 5B L homeolog)

GO term: histone H4K20me methyltransferase activity
Catalysis of the reaction: N(6)-methyl-L-lysyl(20)-[histone H4] + S-adenosyl-L-methionine = H+ + N(6),N(6)-dimethyl-L-lysyl(20)-[histone H4] + S-adenosyl-L-homocysteine. This reaction is the addition of a methyl group to the monomethylated lysine residue at position 20 of histone H4, producing H4K20me2.
Identifier: GO:0140941
Synonyms: histone H4 methyl lysine(20) N-methyltransferase activity (H4-K20 specific); histone H4K20me methylase activity
Parent terms: is a histone H4K20 methyltransferase activity
